mucopolysaccharidosis Ih/s
Mus musculus, Alliance of Genome Resources disease annotations

A mucopolysaccharidosis I characterized by an intermediate severity of symptoms including short stature, corneal clouding, joint stiffening, umbilical hernia, dysostosis multiplex, hepatosplenomegaly, and little to no intellectual dysfunction that has material basis in homozygous or compound heterozygous mutation in the IDUA gene on chromosome 4p16.3.

Identifier: DOID:0111389
Synonyms: MPS1H/S; MPS1-HS; MPSIH/S; mucopolysaccharidosis, MPS-I-H/S; Mucopolysaccharidosis type 1H/S; Mucopolysaccharidosis Type Ih S
Parent terms: is a autosomal recessive disease; is a mucopolysaccharidosis I
Evidence codes: IEA electronic annotation

Associated genes (1):
- Idua (iduronidase, alpha-L): implicated via orthology, IEA based on IDUA (Hsa)
